Organism: Homo sapiens
Source: GTRD 20.06 (part 3 of 7)
Method: at least one ChIP-seq meta-cluster of the factor in the promoter, -1000 to +100 bp from the transcription start site

Bound genes, continued:
ENSG00000228265, ENSG00000228274, ENSG00000228283, ENSG00000228288, ENSG00000228293, ENSG00000228322, ENSG00000228327, ENSG00000228340, ENSG00000228348, ENSG00000228350, ENSG00000228393, ENSG00000228404, ENSG00000228432, ENSG00000228485, ENSG00000228506, ENSG00000228525, ENSG00000228616, ENSG00000228620, ENSG00000228624, ENSG00000228702, ENSG00000228703, ENSG00000228709, ENSG00000228782, ENSG00000228791, ENSG00000228801,
ENSG00000228829, ENSG00000228835, ENSG00000228903, ENSG00000228956, ENSG00000229068, ENSG00000229106, ENSG00000229107, ENSG00000229167, ENSG00000229204, ENSG00000229259, ENSG00000229291, ENSG00000229334, ENSG00000229358, ENSG00000229485, ENSG00000229492, ENSG00000229498, ENSG00000229539, ENSG00000229582, ENSG00000229590, ENSG00000229609, ENSG00000229666, ENSG00000229694, ENSG00000229703, ENSG00000229715, ENSG00000229766,
ENSG00000229782, ENSG00000229836, ENSG00000229862, ENSG00000229921, ENSG00000229931, ENSG00000229947, ENSG00000229970, ENSG00000230021, ENSG00000230026, ENSG00000230039, ENSG00000230061, ENSG00000230084, ENSG00000230091, ENSG00000230104, ENSG00000230122, ENSG00000230124, ENSG00000230138, ENSG00000230140, ENSG00000230157, ENSG00000230183, ENSG00000230185, ENSG00000230310, ENSG00000230337, ENSG00000230385, ENSG00000230415,
ENSG00000230438, ENSG00000230500, ENSG00000230521, ENSG00000230530, ENSG00000230555, ENSG00000230630, ENSG00000230641, ENSG00000230658, ENSG00000230690, ENSG00000230695, ENSG00000230866, ENSG00000230910, ENSG00000230955, ENSG00000230992, ENSG00000231069, ENSG00000231079, ENSG00000231147, ENSG00000231154, ENSG00000231160, ENSG00000231170, ENSG00000231187, ENSG00000231188, ENSG00000231228, ENSG00000231294, ENSG00000231304,
ENSG00000231346, ENSG00000231417, ENSG00000231424, ENSG00000231441, ENSG00000231467, ENSG00000231503, ENSG00000231513, ENSG00000231536, ENSG00000231547, ENSG00000231550, ENSG00000231566, ENSG00000231569, ENSG00000231584, ENSG00000231585, ENSG00000231588, ENSG00000231643, ENSG00000231655, ENSG00000231703, ENSG00000231711, ENSG00000231743, ENSG00000231770, ENSG00000231793, ENSG00000231802, ENSG00000231808, ENSG00000231840,
ENSG00000231856, ENSG00000231881, ENSG00000231909, ENSG00000231916, ENSG00000231920, ENSG00000231991, ENSG00000232022, ENSG00000232044, ENSG00000232057, ENSG00000232065, ENSG00000232098, ENSG00000232104, ENSG00000232121, ENSG00000232202, ENSG00000232230, ENSG00000232249, ENSG00000232298, ENSG00000232352, ENSG00000232480, ENSG00000232486, ENSG00000232504, ENSG00000232599, ENSG00000232702, ENSG00000232713, ENSG00000232722,
ENSG00000232725, ENSG00000232742, ENSG00000232789, ENSG00000232807, ENSG00000232874, ENSG00000232912, ENSG00000233008, ENSG00000233038, ENSG00000233058, ENSG00000233081, ENSG00000233108, ENSG00000233183, ENSG00000233203, ENSG00000233225, ENSG00000233246, ENSG00000233255, ENSG00000233396, ENSG00000233483, ENSG00000233509, ENSG00000233529, ENSG00000233547, ENSG00000233639, ENSG00000233656, ENSG00000233672, ENSG00000233673,
ENSG00000233723, ENSG00000233730, ENSG00000233797, ENSG00000233806, ENSG00000233825, ENSG00000233830, ENSG00000233850, ENSG00000233854, ENSG00000233871, ENSG00000233902, ENSG00000233933, ENSG00000233937, ENSG00000233975, ENSG00000234062, ENSG00000234076, ENSG00000234177, ENSG00000234233, ENSG00000234279, ENSG00000234283, ENSG00000234297, ENSG00000234311, ENSG00000234336, ENSG00000234350, ENSG00000234494, ENSG00000234509,
ENSG00000234515, ENSG00000234571, ENSG00000234595, ENSG00000234620, ENSG00000234627, ENSG00000234629, ENSG00000234636, ENSG00000234647, ENSG00000234685, ENSG00000234688, ENSG00000234690, ENSG00000234695, ENSG00000234699, ENSG00000234713, ENSG00000234775, ENSG00000234816, ENSG00000234928, ENSG00000235009, ENSG00000235010, ENSG00000235013, ENSG00000235021, ENSG00000235042, ENSG00000235051, ENSG00000235058, ENSG00000235064,
ENSG00000235072, ENSG00000235084, ENSG00000235101, ENSG00000235108, ENSG00000235151, ENSG00000235159, ENSG00000235189, ENSG00000235214, ENSG00000235237, ENSG00000235280, ENSG00000235354, ENSG00000235361, ENSG00000235371, ENSG00000235501, ENSG00000235510, ENSG00000235513, ENSG00000235522, ENSG00000235559, ENSG00000235636, ENSG00000235663, ENSG00000235746, ENSG00000235790, ENSG00000235910, ENSG00000235924, ENSG00000235988,
ENSG00000236008, ENSG00000236021, ENSG00000236080, ENSG00000236107, ENSG00000236153, ENSG00000236200, ENSG00000236208, ENSG00000236255, ENSG00000236269, ENSG00000236333, ENSG00000236355, ENSG00000236394, ENSG00000236437, ENSG00000236442, ENSG00000236493, ENSG00000236514, ENSG00000236519, ENSG00000236617, ENSG00000236643, ENSG00000236658, ENSG00000236677, ENSG00000236698, ENSG00000236773, ENSG00000236816, ENSG00000236834,
ENSG00000236857, ENSG00000236869, ENSG00000236894, ENSG00000236939, ENSG00000237004, ENSG00000237021, ENSG00000237054, ENSG00000237082, ENSG00000237249, ENSG00000237276, ENSG00000237298, ENSG00000237301, ENSG00000237380, ENSG00000237398, ENSG00000237436, ENSG00000237438, ENSG00000237499, ENSG00000237517, ENSG00000237522, ENSG00000237557, ENSG00000237580, ENSG00000237637, ENSG00000237669, ENSG00000237753, ENSG00000237786,
ENSG00000237810, ENSG00000237854, ENSG00000237863, ENSG00000237879, ENSG00000237945, ENSG00000237980, ENSG00000238021, ENSG00000238045, ENSG00000238058, ENSG00000238123, ENSG00000238132, ENSG00000238164, ENSG00000238166, ENSG00000238287, ENSG00000238290, ENSG00000239445, ENSG00000239500, ENSG00000239523, ENSG00000239539, ENSG00000239569, ENSG00000239614, ENSG00000239881, ENSG00000239899, ENSG00000239911, ENSG00000239969,
ENSG00000239985, ENSG00000240002, ENSG00000240006, ENSG00000240050, ENSG00000240063, ENSG00000240429, ENSG00000240524, ENSG00000240790, ENSG00000240875, ENSG00000241098, ENSG00000241439, ENSG00000241622, ENSG00000241641, ENSG00000241859, ENSG00000241990, ENSG00000242017, ENSG00000242062, ENSG00000242073, ENSG00000242147, ENSG00000242242, ENSG00000242337, ENSG00000242759, ENSG00000242797, ENSG00000242953, ENSG00000243024,
ENSG00000243085, ENSG00000243225, ENSG00000243479, ENSG00000243501, ENSG00000243766, ENSG00000243993, ENSG00000244009, ENSG00000244036, ENSG00000244142, ENSG00000244153, ENSG00000244239, ENSG00000244300, ENSG00000244301, ENSG00000244513, ENSG00000244560, ENSG00000244573, ENSG00000244619, ENSG00000244627, ENSG00000244649, ENSG00000244879, ENSG00000245059, ENSG00000245261, ENSG00000245281, ENSG00000245322, ENSG00000245468,
ENSG00000245526, ENSG00000245552, ENSG00000245662, ENSG00000245694, ENSG00000245750, ENSG00000245768, ENSG00000245904, ENSG00000245910, ENSG00000245958, ENSG00000246095, ENSG00000246100, ENSG00000246250, ENSG00000246263, ENSG00000246323, ENSG00000246334, ENSG00000246448, ENSG00000246451, ENSG00000246560, ENSG00000246596, ENSG00000246627, ENSG00000246877, ENSG00000246889, ENSG00000247199, ENSG00000247317, ENSG00000247324,
ENSG00000247373, ENSG00000247381, ENSG00000247570, ENSG00000247699, ENSG00000247735, ENSG00000248015, ENSG00000248050, ENSG00000248092, ENSG00000248101, ENSG00000248121, ENSG00000248127, ENSG00000248161, ENSG00000248235, ENSG00000248238, ENSG00000248334, ENSG00000248503, ENSG00000248511, ENSG00000248521, ENSG00000248587, ENSG00000248668, ENSG00000248717, ENSG00000248727, ENSG00000248767, ENSG00000248925, ENSG00000248955,
ENSG00000248993, ENSG00000248996, ENSG00000248999, ENSG00000249056, ENSG00000249085, ENSG00000249116, ENSG00000249141, ENSG00000249149, ENSG00000249203, ENSG00000249240, ENSG00000249249, ENSG00000249311, ENSG00000249330, ENSG00000249345, ENSG00000249359, ENSG00000249372, ENSG00000249421, ENSG00000249494, ENSG00000249572, ENSG00000249599, ENSG00000249650, ENSG00000249673, ENSG00000249679, ENSG00000249738, ENSG00000249740,
ENSG00000249741, ENSG00000249773, ENSG00000249786, ENSG00000249819, ENSG00000249846, ENSG00000249898, ENSG00000249996, ENSG00000250031, ENSG00000250039, ENSG00000250053, ENSG00000250061, ENSG00000250103, ENSG00000250159, ENSG00000250202, ENSG00000250222, ENSG00000250238, ENSG00000250264, ENSG00000250299, ENSG00000250309, ENSG00000250339, ENSG00000250343, ENSG00000250344, ENSG00000250349, ENSG00000250377, ENSG00000250385,
ENSG00000250398, ENSG00000250417, ENSG00000250432, ENSG00000250448, ENSG00000250508, ENSG00000250536, ENSG00000250538, ENSG00000250600, ENSG00000250609, ENSG00000250622, ENSG00000250634, ENSG00000250644, ENSG00000250654, ENSG00000250666, ENSG00000250692, ENSG00000250705, ENSG00000250727, ENSG00000250762, ENSG00000250770, ENSG00000250850, ENSG00000250853, ENSG00000250938, ENSG00000250971, ENSG00000250979, ENSG00000251015,
ENSG00000251131, ENSG00000251151, ENSG00000251161, ENSG00000251209, ENSG00000251273, ENSG00000251298, ENSG00000251301, ENSG00000251322, ENSG00000251396, ENSG00000251405, ENSG00000251445, ENSG00000251450, ENSG00000251461, ENSG00000251508, ENSG00000251521, ENSG00000251535, ENSG00000251537, ENSG00000251569, ENSG00000251583, ENSG00000251591, ENSG00000251604, ENSG00000251623, ENSG00000251670, ENSG00000251680, ENSG00000252139,
ENSG00000252190, ENSG00000252211, ENSG00000252410, ENSG00000252839, ENSG00000252850, ENSG00000253133, ENSG00000253217, ENSG00000253228, ENSG00000253258, ENSG00000253320, ENSG00000253379, ENSG00000253390, ENSG00000253395, ENSG00000253477, ENSG00000253483, ENSG00000253541, ENSG00000253549, ENSG00000253552, ENSG00000253553, ENSG00000253563, ENSG00000253582, ENSG00000253603, ENSG00000253606, ENSG00000253618, ENSG00000253623,
ENSG00000253633, ENSG00000253653, ENSG00000253669, ENSG00000253688, ENSG00000253695, ENSG00000253720, ENSG00000253785, ENSG00000253798, ENSG00000253799, ENSG00000253865, ENSG00000253884, ENSG00000253893, ENSG00000253917, ENSG00000253919, ENSG00000254010, ENSG00000254013, ENSG00000254027, ENSG00000254190, ENSG00000254271, ENSG00000254279, ENSG00000254286, ENSG00000254333, ENSG00000254348, ENSG00000254427, ENSG00000254454,
ENSG00000254479, ENSG00000254481, ENSG00000254483, ENSG00000254518, ENSG00000254553, ENSG00000254554, ENSG00000254610, ENSG00000254635, ENSG00000254670, ENSG00000254678, ENSG00000254692, ENSG00000254713, ENSG00000254722, ENSG00000254732, ENSG00000254762, ENSG00000254779, ENSG00000254791, ENSG00000254854, ENSG00000254860, ENSG00000254887, ENSG00000254929, ENSG00000254966, ENSG00000254973, ENSG00000255045, ENSG00000255054,
ENSG00000255073, ENSG00000255091, ENSG00000255093, ENSG00000255104, ENSG00000255121, ENSG00000255136, ENSG00000255139, ENSG00000255144, ENSG00000255145, ENSG00000255166, ENSG00000255182, ENSG00000255198, ENSG00000255234, ENSG00000255236, ENSG00000255254, ENSG00000255292, ENSG00000255293, ENSG00000255326, ENSG00000255330, ENSG00000255339, ENSG00000255432, ENSG00000255439, ENSG00000255507, ENSG00000255508, ENSG00000255513,
ENSG00000255517, ENSG00000255518, ENSG00000255551, ENSG00000255552, ENSG00000255568, ENSG00000255595, ENSG00000255642, ENSG00000255663, ENSG00000255726, ENSG00000255730, ENSG00000255835, ENSG00000255864, ENSG00000255872, ENSG00000255900, ENSG00000255909, ENSG00000255916, ENSG00000255921, ENSG00000255949, ENSG00000255966, ENSG00000255992, ENSG00000256028, ENSG00000256030, ENSG00000256035, ENSG00000256073, ENSG00000256100,
ENSG00000256108, ENSG00000256155, ENSG00000256176, ENSG00000256189, ENSG00000256206, ENSG00000256248, ENSG00000256377, ENSG00000256407, ENSG00000256500, ENSG00000256514, ENSG00000256566, ENSG00000256591, ENSG00000256594, ENSG00000256632, ENSG00000256633, ENSG00000256646, ENSG00000256704, ENSG00000256717, ENSG00000256742, ENSG00000256748, ENSG00000256803, ENSG00000256825, ENSG00000256861, ENSG00000256902, ENSG00000256925,
ENSG00000256943, ENSG00000256951, ENSG00000256966, ENSG00000256982, ENSG00000256984, ENSG00000257048, ENSG00000257052, ENSG00000257126, ENSG00000257129, ENSG00000257135, ENSG00000257155, ENSG00000257252, ENSG00000257303, ENSG00000257319, ENSG00000257327, ENSG00000257341, ENSG00000257355, ENSG00000257364, ENSG00000257433, ENSG00000257488, ENSG00000257489, ENSG00000257520, ENSG00000257545, ENSG00000257582, ENSG00000257599,
ENSG00000257622, ENSG00000257657, ENSG00000257718, ENSG00000257800, ENSG00000257808, ENSG00000257818, ENSG00000257830, ENSG00000257839, ENSG00000257921, ENSG00000257935, ENSG00000257941, ENSG00000257954, ENSG00000258017, ENSG00000258033, ENSG00000258048, ENSG00000258064, ENSG00000258090, ENSG00000258101, ENSG00000258130, ENSG00000258186, ENSG00000258197, ENSG00000258256, ENSG00000258285, ENSG00000258290, ENSG00000258311,
ENSG00000258325, ENSG00000258376, ENSG00000258384, ENSG00000258404, ENSG00000258415, ENSG00000258445, ENSG00000258446, ENSG00000258457, ENSG00000258461, ENSG00000258465, ENSG00000258469, ENSG00000258507, ENSG00000258539, ENSG00000258568, ENSG00000258569, ENSG00000258582, ENSG00000258590, ENSG00000258611, ENSG00000258633, ENSG00000258636, ENSG00000258653, ENSG00000258655, ENSG00000258656, ENSG00000258658, ENSG00000258665,
ENSG00000258674, ENSG00000258677, ENSG00000258704, ENSG00000258728, ENSG00000258741, ENSG00000258748, ENSG00000258777, ENSG00000258790, ENSG00000258881, ENSG00000258924, ENSG00000258948, ENSG00000258957, ENSG00000258967, ENSG00000258982, ENSG00000258990, ENSG00000258999, ENSG00000259003, ENSG00000259010, ENSG00000259022, ENSG00000259053, ENSG00000259054, ENSG00000259059, ENSG00000259060, ENSG00000259066, ENSG00000259080,
ENSG00000259098, ENSG00000259115, ENSG00000259130, ENSG00000259132, ENSG00000259144, ENSG00000259161, ENSG00000259164, ENSG00000259171, ENSG00000259215, ENSG00000259235, ENSG00000259251, ENSG00000259275, ENSG00000259280, ENSG00000259285, ENSG00000259319, ENSG00000259337, ENSG00000259347, ENSG00000259349, ENSG00000259353, ENSG00000259354, ENSG00000259363, ENSG00000259374, ENSG00000259404, ENSG00000259424, ENSG00000259441,
ENSG00000259461, ENSG00000259464, ENSG00000259467, ENSG00000259475, ENSG00000259493, ENSG00000259498, ENSG00000259522, ENSG00000259546, ENSG00000259555, ENSG00000259577, ENSG00000259595, ENSG00000259603, ENSG00000259609, ENSG00000259685, ENSG00000259687, ENSG00000259691, ENSG00000259700, ENSG00000259717, ENSG00000259753, ENSG00000259774, ENSG00000259784, ENSG00000259788, ENSG00000259826, ENSG00000259827, ENSG00000259843,
ENSG00000259848, ENSG00000259863, ENSG00000259867, ENSG00000259905, ENSG00000259910, ENSG00000259943, ENSG00000259984, ENSG00000260000, ENSG00000260007, ENSG00000260018, ENSG00000260057, ENSG00000260081, ENSG00000260093, ENSG00000260101, ENSG00000260148, ENSG00000260159, ENSG00000260170, ENSG00000260173, ENSG00000260174, ENSG00000260213, ENSG00000260219, ENSG00000260233, ENSG00000260249, ENSG00000260281, ENSG00000260282,
ENSG00000260285, ENSG00000260338, ENSG00000260342, ENSG00000260352, ENSG00000260403, ENSG00000260404, ENSG00000260411, ENSG00000260430, ENSG00000260441, ENSG00000260443, ENSG00000260469, ENSG00000260475, ENSG00000260479, ENSG00000260493, ENSG00000260498, ENSG00000260519, ENSG00000260526, ENSG00000260537, ENSG00000260549, ENSG00000260565, ENSG00000260572, ENSG00000260584, ENSG00000260608, ENSG00000260641, ENSG00000260657,
ENSG00000260669, ENSG00000260714, ENSG00000260729, ENSG00000260735, ENSG00000260742, ENSG00000260774, ENSG00000260778, ENSG00000260806, ENSG00000260874, ENSG00000260889, ENSG00000260910, ENSG00000260924, ENSG00000260927, ENSG00000260992, ENSG00000261002, ENSG00000261029, ENSG00000261067, ENSG00000261071, ENSG00000261072, ENSG00000261130, ENSG00000261147, ENSG00000261202, ENSG00000261215, ENSG00000261220, ENSG00000261226,
ENSG00000261227, ENSG00000261242, ENSG00000261245, ENSG00000261259, ENSG00000261348, ENSG00000261416, ENSG00000261420, ENSG00000261423, ENSG00000261427, ENSG00000261431, ENSG00000261437, ENSG00000261439, ENSG00000261459, ENSG00000261485, ENSG00000261514, ENSG00000261553, ENSG00000261559, ENSG00000261575, ENSG00000261595, ENSG00000261614, ENSG00000261717, ENSG00000261727, ENSG00000261793, ENSG00000261800, ENSG00000261804,
ENSG00000261832, ENSG00000261884, ENSG00000261886, ENSG00000262099, ENSG00000262294, ENSG00000262302, ENSG00000262304, ENSG00000262481, ENSG00000262539, ENSG00000262583, ENSG00000262587, ENSG00000262633, ENSG00000262660, ENSG00000262670, ENSG00000262708, ENSG00000262728, ENSG00000262879, ENSG00000263020, ENSG00000263045, ENSG00000263063, ENSG00000263082, ENSG00000263146, ENSG00000263212, ENSG00000263252, ENSG00000263293,
ENSG00000263307, ENSG00000263312, ENSG00000263366, ENSG00000263370, ENSG00000263620, ENSG00000263627, ENSG00000263709, ENSG00000263787, ENSG00000263809, ENSG00000263884, ENSG00000263917, ENSG00000263958, ENSG00000263963, ENSG00000264070, ENSG00000264148, ENSG00000264187, ENSG00000264300, ENSG00000264443, ENSG00000264538, ENSG00000264545, ENSG00000264575, ENSG00000264589, ENSG00000264668, ENSG00000264714, ENSG00000264772,
ENSG00000264834, ENSG00000264845, ENSG00000264860, ENSG00000264920, ENSG00000264970, ENSG00000265008, ENSG00000265015, ENSG00000265028, ENSG00000265179, ENSG00000265257, ENSG00000265342, ENSG00000265451, ENSG00000265460, ENSG00000265690, ENSG00000265799, ENSG00000265888, ENSG00000265897, ENSG00000265982, ENSG00000266013, ENSG00000266036, ENSG00000266050, ENSG00000266120, ENSG00000266149, ENSG00000266441, ENSG00000266473,
ENSG00000266673, ENSG00000266718, ENSG00000266824, ENSG00000266844, ENSG00000266865, ENSG00000266891, ENSG00000266904, ENSG00000266913, ENSG00000266929, ENSG00000266933, ENSG00000266950, ENSG00000266969, ENSG00000266994, ENSG00000267001, ENSG00000267002, ENSG00000267036, ENSG00000267047, ENSG00000267059, ENSG00000267063, ENSG00000267082, ENSG00000267110, ENSG00000267121, ENSG00000267125, ENSG00000267140, ENSG00000267142,
ENSG00000267144, ENSG00000267147, ENSG00000267166, ENSG00000267174, ENSG00000267179, ENSG00000267188, ENSG00000267191, ENSG00000267220, ENSG00000267228, ENSG00000267239, ENSG00000267261, ENSG00000267278, ENSG00000267280, ENSG00000267282, ENSG00000267287, ENSG00000267299, ENSG00000267312, ENSG00000267314, ENSG00000267321, ENSG00000267322, ENSG00000267325, ENSG00000267334, ENSG00000267340, ENSG00000267348, ENSG00000267395,
ENSG00000267409, ENSG00000267416, ENSG00000267417, ENSG00000267418, ENSG00000267426, ENSG00000267432, ENSG00000267436, ENSG00000267446, ENSG00000267475, ENSG00000267477, ENSG00000267506, ENSG00000267519, ENSG00000267530, ENSG00000267532, ENSG00000267533, ENSG00000267552, ENSG00000267570, ENSG00000267581, ENSG00000267597, ENSG00000267598, ENSG00000267629, ENSG00000267640, ENSG00000267642, ENSG00000267654, ENSG00000267662,
ENSG00000267676, ENSG00000267699, ENSG00000267717, ENSG00000267737, ENSG00000267740, ENSG00000267750, ENSG00000267751, ENSG00000267760, ENSG00000267764, ENSG00000267767, ENSG00000267778, ENSG00000267799, ENSG00000267827, ENSG00000267852, ENSG00000267858, ENSG00000267905, ENSG00000267952, ENSG00000267980, ENSG00000267986, ENSG00000268061, ENSG00000268107, ENSG00000268133, ENSG00000268157, ENSG00000268186, ENSG00000268230,
ENSG00000268266, ENSG00000268361, ENSG00000268364, ENSG00000268400, ENSG00000268505, ENSG00000268510, ENSG00000268614, ENSG00000268643, ENSG00000268723, ENSG00000268750, ENSG00000268784, ENSG00000268790, ENSG00000268849, ENSG00000268858, ENSG00000268869, ENSG00000268889, ENSG00000268942, ENSG00000269026, ENSG00000269037, ENSG00000269038, ENSG00000269054, ENSG00000269118, ENSG00000269139, ENSG00000269303, ENSG00000269352,
ENSG00000269388, ENSG00000269403, ENSG00000269471, ENSG00000269473, ENSG00000269476, ENSG00000269514, ENSG00000269547, ENSG00000269590, ENSG00000269646, ENSG00000269749, ENSG00000269755, ENSG00000269800, ENSG00000269859, ENSG00000269921, ENSG00000269961, ENSG00000270024, ENSG00000270149, ENSG00000270177, ENSG00000270257, ENSG00000270296, ENSG00000270299, ENSG00000270316, ENSG00000270330, ENSG00000270332, ENSG00000270344,
ENSG00000270412, ENSG00000270419, ENSG00000270427, ENSG00000270475, ENSG00000270504, ENSG00000270593, ENSG00000270598, ENSG00000270604, ENSG00000270607, ENSG00000270666, ENSG00000270673, ENSG00000270705, ENSG00000270726, ENSG00000270761, ENSG00000270775, ENSG00000270799, ENSG00000270839, ENSG00000270872, ENSG00000270876, ENSG00000270889, ENSG00000270919, ENSG00000270982, ENSG00000271022, ENSG00000271040, ENSG00000271071,
ENSG00000271086, ENSG00000271099, ENSG00000271119, ENSG00000271138, ENSG00000271163, ENSG00000271180, ENSG00000271192, ENSG00000271200, ENSG00000271266, ENSG00000271335, ENSG00000271361, ENSG00000271365, ENSG00000271380, ENSG00000271443, ENSG00000271474, ENSG00000271538, ENSG00000271576, ENSG00000271581, ENSG00000271606, ENSG00000271616, ENSG00000271707, ENSG00000271714, ENSG00000271727, ENSG00000271741, ENSG00000271784,
ENSG00000271853, ENSG00000271855, ENSG00000271857, ENSG00000271888, ENSG00000271938, ENSG00000271949, ENSG00000271991, ENSG00000272057, ENSG00000272068, ENSG00000272078, ENSG00000272081, ENSG00000272086, ENSG00000272104, ENSG00000272139, ENSG00000272145, ENSG00000272146, ENSG00000272154, ENSG00000272162, ENSG00000272172, ENSG00000272192, ENSG00000272195, ENSG00000272205, ENSG00000272259, ENSG00000272269, ENSG00000272273,
ENSG00000272277, ENSG00000272282, ENSG00000272297, ENSG00000272384, ENSG00000272410, ENSG00000272438, ENSG00000272459, ENSG00000272502, ENSG00000272523, ENSG00000272524, ENSG00000272525, ENSG00000272556, ENSG00000272562, ENSG00000272617, ENSG00000272619, ENSG00000272645, ENSG00000272647, ENSG00000272657, ENSG00000272662, ENSG00000272663, ENSG00000272677, ENSG00000272679, ENSG00000272692, ENSG00000272693, ENSG00000272694,
ENSG00000272710, ENSG00000272721, ENSG00000272734, ENSG00000272741, ENSG00000272752, ENSG00000272762, ENSG00000272772, ENSG00000272789, ENSG00000272801, ENSG00000272822, ENSG00000272853, ENSG00000272869, ENSG00000272888, ENSG00000272894, ENSG00000272896, ENSG00000272916, ENSG00000272921, ENSG00000272931, ENSG00000272933, ENSG00000272967, ENSG00000272969, ENSG00000272980, ENSG00000272994, ENSG00000273004, ENSG00000273015,
ENSG00000273025, ENSG00000273047, ENSG00000273049, ENSG00000273062, ENSG00000273066, ENSG00000273084, ENSG00000273088, ENSG00000273106, ENSG00000273129, ENSG00000273142, ENSG00000273154, ENSG00000273155, ENSG00000273167, ENSG00000273179, ENSG00000273184, ENSG00000273189, ENSG00000273217, ENSG00000273249, ENSG00000273269, ENSG00000273270, ENSG00000273297, ENSG00000273299, ENSG00000273331, ENSG00000273340, ENSG00000273341,
ENSG00000273345, ENSG00000273432, ENSG00000273433, ENSG00000273472, ENSG00000273537, ENSG00000273571, ENSG00000273596, ENSG00000273623, ENSG00000273628, ENSG00000273674, ENSG00000273677, ENSG00000273724, ENSG00000273734, ENSG00000273750, ENSG00000273784, ENSG00000273796, ENSG00000273812, ENSG00000273908, ENSG00000273961, ENSG00000273998, ENSG00000274086, ENSG00000274114, ENSG00000274167, ENSG00000274259, ENSG00000274265,
ENSG00000274269, ENSG00000274310, ENSG00000274322, ENSG00000274396, ENSG00000274430, ENSG00000274547, ENSG00000274605, ENSG00000274740, ENSG00000274760, ENSG00000274775, ENSG00000274798, ENSG00000274817, ENSG00000274864, ENSG00000274874, ENSG00000274884, ENSG00000274922, ENSG00000274934, ENSG00000274977, ENSG00000275038, ENSG00000275157, ENSG00000275198, ENSG00000275294, ENSG00000275361, ENSG00000275372, ENSG00000275437,
ENSG00000275468, ENSG00000275559, ENSG00000275585, ENSG00000275613, ENSG00000275630, ENSG00000275645, ENSG00000275646, ENSG00000275674, ENSG00000275693, ENSG00000275944, ENSG00000275945, ENSG00000276087, ENSG00000276089, ENSG00000276116, ENSG00000276141, ENSG00000276185, ENSG00000276229, ENSG00000276386, ENSG00000276496, ENSG00000276528, ENSG00000276530, ENSG00000276538, ENSG00000276609, ENSG00000276670, ENSG00000276685,
ENSG00000276690, ENSG00000276722, ENSG00000276784, ENSG00000276805, ENSG00000276859, ENSG00000276958, ENSG00000276991, ENSG00000277013, ENSG00000277072, ENSG00000277108, ENSG00000277112, ENSG00000277119, ENSG00000277129, ENSG00000277142, ENSG00000277269, ENSG00000277311, ENSG00000277324, ENSG00000277327, ENSG00000277357, ENSG00000277427, ENSG00000277444, ENSG00000277460, ENSG00000277469, ENSG00000277496, ENSG00000277502,
ENSG00000277511, ENSG00000277524, ENSG00000277542, ENSG00000277553, ENSG00000277583, ENSG00000277599, ENSG00000277602, ENSG00000277694, ENSG00000277764, ENSG00000277782, ENSG00000277795, ENSG00000277809, ENSG00000277830, ENSG00000277867, ENSG00000277966, ENSG00000277986, ENSG00000278013, ENSG00000278020, ENSG00000278045, ENSG00000278050, ENSG00000278077, ENSG00000278113, ENSG00000278144, ENSG00000278200, ENSG00000278333,
ENSG00000278334, ENSG00000278404, ENSG00000278822, ENSG00000278887, ENSG00000278905, ENSG00000278922, ENSG00000278952, ENSG00000278957, ENSG00000278966, ENSG00000278982, ENSG00000278986, ENSG00000279021, ENSG00000279036, ENSG00000279048, ENSG00000279063, ENSG00000279065, ENSG00000279069, ENSG00000279075, ENSG00000279086, ENSG00000279114, ENSG00000279136, ENSG00000279140, ENSG00000279142, ENSG00000279161, ENSG00000279174,
ENSG00000279176, ENSG00000279198, ENSG00000279212, ENSG00000279220, ENSG00000279227, ENSG00000279257, ENSG00000279259, ENSG00000279277, ENSG00000279283, ENSG00000279296, ENSG00000279306, ENSG00000279322, ENSG00000279329, ENSG00000279340, ENSG00000279369, ENSG00000279393, ENSG00000279397, ENSG00000279422, ENSG00000279430, ENSG00000279444, ENSG00000279446, ENSG00000279491, ENSG00000279504, ENSG00000279539, ENSG00000279572,
ENSG00000279576, ENSG00000279581, ENSG00000279584, ENSG00000279601, ENSG00000279602, ENSG00000279605, ENSG00000279609, ENSG00000279610, ENSG00000279611, ENSG00000279613, ENSG00000279617, ENSG00000279619, ENSG00000279631, ENSG00000279641, ENSG00000279650, ENSG00000279660, ENSG00000279672, ENSG00000279673, ENSG00000279689, ENSG00000279691, ENSG00000279692, ENSG00000279693, ENSG00000279700, ENSG00000279708, ENSG00000279711,
ENSG00000279725, ENSG00000279742, ENSG00000279781, ENSG00000279791, ENSG00000279799, ENSG00000279809, ENSG00000279811, ENSG00000279813, ENSG00000279821, ENSG00000279827, ENSG00000279833, ENSG00000279840, ENSG00000279852, ENSG00000279865, ENSG00000279869, ENSG00000279877, ENSG00000279879, ENSG00000279886, ENSG00000279901, ENSG00000279908, ENSG00000279925, ENSG00000279956, ENSG00000279988, ENSG00000280032, ENSG00000280040

Factor: KDM2B (lysine demethylase 2B)
